# milk

Organism: Homo sapiens
Source: Harmonizome dataset GeneRIF Biological Term Annotations
Set type: biological term
Association: gene-biological term associations from literature-supported statements describing functions of genes
Measurement: association by literature curation

A fluid secreted by the mammary glands of females for the nourishment of their young; especially: cow's milk used as a food by humans. (BRENDA Tissue and Enzyme Source Ontology, BTO_0000868)

Genes (103):
- ADCYAP1 (adenylate cyclase activating polypeptide 1)
- ADIPOQ (adiponectin, C1Q and collagen domain containing)
- APLN (apelin)
- AQP1 (aquaporin 1 (Colton blood group))
- ARG2 (arginase 2)
- ATP7A (ATPase copper transporting alpha)
- B2M (beta-2-microglobulin)
- BCHE (butyrylcholinesterase)
- BDNF (brain derived neurotrophic factor)
- CALCA (calcitonin related polypeptide alpha)
- CAMP (cathelicidin antimicrobial peptide)
- CD14 (CD14 molecule)
- CD209 (CD209 molecule)
- CD36 (CD36 molecule (CD36 blood group))
- CDH3 (cadherin 3)
- CEL (carboxyl ester lipase)
- CETP (cholesteryl ester transfer protein)
- CHIT1 (chitinase 1)
- CSN1S1 (casein alpha s1)
- CSN2 (casein beta)
- CSN3 (casein kappa)
- CXCL8 (C-X-C motif chemokine ligand 8)
- CYP2R1 (cytochrome P450 family 2 subfamily R member 1)
- CYP3A4 (cytochrome P450 family 3 subfamily A member 4)
- DEFB1 (defensin beta 1)
- DMBT1 (deleted in malignant brain tumors 1)
- EGF (epidermal growth factor)
- EPO (erythropoietin)
- FABP4 (fatty acid binding protein 4)
- FADS1 (fatty acid desaturase 1)
- FADS2 (fatty acid desaturase 2)
- FGF2 (fibroblast growth factor 2)
- FLT1 (fms related receptor tyrosine kinase 1)
- FUT3 (fucosyltransferase 3 (Lewis blood group))
- GAA (alpha glucosidase)
- GAST (gastrin)
- GC (GC vitamin D binding protein)
- GDNF (glial cell derived neurotrophic factor)
- GHRL (ghrelin and obestatin prepropeptide)
- HLA-DQB1 (major histocompatibility complex, class II, DQ beta 1)
- IFNG (interferon gamma)
- IGF1 (insulin like growth factor 1)
- IGF2 (insulin like growth factor 2)
- IGFBP1 (insulin like growth factor binding protein 1)
- IGFBP2 (insulin like growth factor binding protein 2)
- IGFBP3 (insulin like growth factor binding protein 3)
- IL10 (interleukin 10)
- IL15 (interleukin 15)
- IL1B (interleukin 1 beta)
- IL2 (interleukin 2)
- IL4 (interleukin 4)
- IL5 (interleukin 5)
- IL6 (interleukin 6)
- INS (insulin)
- LALBA (lactalbumin alpha)
- LCT (lactase)
- LEP (leptin)
- LGALS3BP (galectin 3 binding protein)
- LTF (lactotransferrin)
- MFGE8 (milk fat globule EGF and factor V/VIII domain containing)
- MIF (macrophage migration inhibitory factor)
- MIR21 (microRNA 21)
- MTHFR (methylenetetrahydrofolate reductase)
- MTOR (mechanistic target of rapamycin kinase)
- MUC1 (mucin 1, cell surface associated)
- MUC4 (mucin 4, cell surface associated)
- NUCB2 (nucleobindin 2)
- PDGFA (platelet derived growth factor subunit A)
- PEMT (phosphatidylethanolamine N-methyltransferase)
- PNLIPRP2 (pancreatic lipase related protein 2 (gene/pseudogene))
- PPIA (peptidylprolyl isomerase A)
- PPIB (peptidylprolyl isomerase B)
- PRL (prolactin)
- PTN (pleiotrophin)
- PTPN22 (protein tyrosine phosphatase non-receptor type 22)
- PTX3 (pentraxin 3)
- RNASE3 (ribonuclease A family member 3)
- S100A9 (S100 calcium binding protein A9)
- S100B (S100 calcium binding protein B)
- SERPINA1 (serpin family A member 1)
- SERPINA3 (serpin family A member 3)
- SERPINC1 (serpin family C member 1)
- SERPINF2 (serpin family F member 2)
- SLC30A4 (solute carrier family 30 member 4)
- SLCO1B1 (solute carrier organic anion transporter family member 1B1)
- SOST (sclerostin)
- SPINK1 (serine peptidase inhibitor Kazal type 1)
- SPP1 (secreted phosphoprotein 1)
- ST14 (ST14 transmembrane serine protease matriptase)
- TFF1 (trefoil factor 1)
- TFF3 (trefoil factor 3)
- TGFB1 (transforming growth factor beta 1)
- TGFB2 (transforming growth factor beta 2)
- TLR3 (toll like receptor 3)
- TNC (tenascin C)
- TNF (tumor necrosis factor)
- TNFRSF11B (TNF receptor superfamily member 11b)
- TNFSF10 (TNF superfamily member 10)
- TNFSF11 (TNF superfamily member 11)
- TSLP (thymic stromal lymphopoietin)
- UGT1A1 (UDP glucuronosyltransferase family 1 member A1)
- VDR (vitamin D receptor)
- VEGFA (vascular endothelial growth factor A)
